Organism: Mus musculus
Source: miEAA, GO Annotations indirect mature

microRNAs (34):
- mmu-miR-30d-5p
- mmu-miR-30b-5p
- mmu-miR-24-3p
- mmu-miR-302a-3p
- mmu-miR-30a-5p
- mmu-miR-713
- mmu-miR-5101
- mmu-miR-546
- mmu-miR-129-1-3p
- mmu-miR-384-5p
- mmu-miR-3087-3p
- mmu-miR-30e-5p
- mmu-miR-295-3p
- mmu-miR-3471
- mmu-miR-3064-5p
- mmu-miR-291a-5p
- mmu-miR-294-3p
- mmu-miR-5127
- mmu-miR-302d-3p
- mmu-miR-3470b
- mmu-miR-30c-5p
- mmu-miR-3110-5p
- mmu-miR-302b-3p
- mmu-miR-1896
- mmu-miR-291a-3p
- mmu-miR-5125
- mmu-miR-129-2-3p
- mmu-miR-291b-5p
- mmu-miR-105
- mmu-miR-3085-3p
- mmu-miR-3106-5p
- mmu-miR-1194
- mmu-miR-653-5p
- mmu-miR-150-5p

microRNA set: negative regulation of activation of Janus kinase activity (GO:1902569)
